# cerebral hypomyelination

Organism: Homo sapiens
Source: Harmonizome dataset HPO Gene-Disease Associations
Set type: phenotype
Association: gene-phenotype associations by mapping disease genes to disease phenotypes
Measurement: association by data aggregation

Reduced amount of myelin in the nervous system resulting from defective myelinogenesis in the white matter of the central nervous system. (Human Phenotype Ontology, HP_0006808)

Genes (11):
GJC2, EIF2B1, SOX10, STXBP1, POLR3B, ADSL, EIF2B4, TUBB4A, EIF2B2, EIF2B5, EIF2B3

Link: http://compbio.charite.de/hpoweb/showterm?id=HP:0006808
